proton motive force dependent protein transmembrane transporter activity
Arabidopsis thaliana, Gene Ontology annotations

Catalysis of the transfer of proteins from one side of a membrane to the other. Transportation is dependent on pH gradient across the membrane.

Identifier: GO:0009977
Synonyms: arginine targeting transmembrane transporter activity; delta-pH-dependent protein transporter activity; pH-dependent protein transporter activity; twin-arginine targeting transmembrane transporter activity
Parent terms: is a transmembrane protein transporter activity; is a secondary active transmembrane transporter activity
Aspect: molecular function
Evidence codes: IBA biological aspect of ancestor; IDA direct assay; ISS sequence or structural similarity

Genes annotated directly (4):
- APG2 (Sec-independent periplasmic protein translocase): enables, IBA; ISS PMID:12029389
- AT5G28750 (Bacterial sec-independent translocation protein mttA/Hcf106): enables, IBA
- HCF106 (Bacterial sec-independent translocation protein mttA/Hcf106): enables, IDA PMID:10402459; IBA
- YMF16: enables, IBA
